microRNA set: GCLC
Species: Homo sapiens
Database: miEAA, miRTarBase mature

microRNAs (8):
- hsa-miR-30a-5p
- hsa-miR-30d-5p
- hsa-miR-155-5p
- hsa-miR-30b-5p
- hsa-miR-433-5p
- hsa-miR-101-3p
- hsa-miR-30c-5p
- hsa-miR-30e-5p
